GO term: pentose-phosphate shunt, non-oxidative branch
Species: Macaca mulatta
Database: Gene Ontology annotations
Description: The branch of the pentose-phosphate shunt which does not involve oxidation reactions. It comprises a series of sugar phosphate interconversions, starting with ribulose 5-P and producing fructose 6-P and glyceraldehyde 3-P.
Identifier: GO:0009052
Synonyms: pentose phosphate pathway, non-oxidative branch; pentose phosphate shunt, non-oxidative branch; pentose-phosphate pathway, non-oxidative branch
Parent terms: is a generation of precursor metabolites and energy; is a glyceraldehyde-3-phosphate metabolic process; part of pentose-phosphate shunt
Aspect: biological process
Evidence codes: IBA biological aspect of ancestor; IEA electronic annotation

Genes annotated directly (5):
- RPE (ribulose-5-phosphate-3-epimerase): involved in, IBA
- RPIA (ribose 5-phosphate isomerase A): involved in, IEA; IBA
- SHPK (sedoheptulokinase): involved in, IBA; IEA
- TALDO1 (transaldolase 1): involved in, IBA
- TKT (transketolase): involved in, IBA; IEA
